Set: proton-transporting ATP synthase complex assembly
Species: Homo sapiens
Database: Harmonizome dataset GO Biological Process Annotations 2025
Description: The aggregation, arrangement and bonding together of a proton-transporting ATP synthase (also known as F-type ATPase), a two-sector ATPase found in the inner membrane of mitochondria and chloroplasts, and in bacterial plasma membranes. (Gene Ontology, GO_0043461)
Link: http://amigo.geneontology.org/amigo/term/GO:0043461
Set type: biological process
Association: gene-biological process associations from curated gene annotations
Measurement: association by literature curation

Genes (8):
- ATP23 (ATP23 metallopeptidase and ATP synthase assembly factor homolog)
- ATP5F1D (ATP synthase F1 subunit delta)
- ATPAF1 (ATP synthase mitochondrial F1 complex assembly factor 1)
- ATPAF2 (ATP synthase mitochondrial F1 complex assembly factor 2)
- FMC1-LUC7L2 (FMC1-LUC7L2 readthrough)
- OXA1L (OXA1L mitochondrial inner membrane insertase)
- TMEM242 (transmembrane protein 242)
- TMEM70 (transmembrane protein 70)
